Organism: Homo sapiens
Source: miEAA, TransmiR Transcription factors precursor

microRNAs (41):
- hsa-mir-4714
- hsa-mir-4540
- hsa-mir-503
- hsa-mir-2909
- hsa-mir-4517
- hsa-mir-4258
- hsa-mir-1178
- hsa-mir-4793
- hsa-mir-424
- hsa-mir-12136
- hsa-mir-10396a
- hsa-mir-629
- hsa-mir-5001
- hsa-mir-663a
- hsa-mir-15b
- hsa-mir-6755
- hsa-mir-7850
- hsa-mir-548d-1
- hsa-mir-216a
- hsa-mir-6831
- hsa-mir-454
- hsa-mir-16-2
- hsa-mir-32
- hsa-mir-301a
- hsa-mir-6783
- hsa-mir-3648-2
- hsa-mir-3666
- hsa-mir-4485
- hsa-mir-6780a
- hsa-mir-10a
- hsa-mir-3122
- hsa-mir-8075
- hsa-mir-4476
- hsa-mir-3155a
- hsa-mir-942
- hsa-mir-5582
- hsa-mir-6752
- hsa-mir-6878
- hsa-mir-340
- hsa-mir-8078
- hsa-mir-588

microRNA set: RNF2
